# nucleolar ribonuclease P complex

Organism: Candida dubliniensis CD36
Source: Gene Ontology annotations
Aspect: cellular component
Evidence codes: IEA electronic annotation

A ribonuclease P complex located in the nucleolus of a eukaryotic cell, where it catalyzes the 5' endonucleolytic cleavage of precursor tRNAs to yield mature tRNAs. Eukaryotic nucleolar ribonuclease P complexes generally contain a single RNA molecule that is necessary but not sufficient for catalysis, and several protein molecules.

Genes annotated directly (1):
- CD36_11670 (uncharacterized protein): part of, IEA

Identifier: GO:0005655
Synonyms: nucleolar RNase P complex
Parent terms: is a multimeric ribonuclease P complex; is a nuclear protein-containing complex; part of nucleolus
